# Platelet Aggregation (Plug Formation)

Organism: Homo sapiens
Source: Harmonizome dataset Reactome Pathways 2014
Set type: pathway

Genes (37):
ADRA2A, ADRA2B, ADRA2C, AKT1, APBB1IP, BCAR1, CRK, CSK, F2, FGA, FGB, FGG, FN1, GP1BA, GP1BB, GP5, GP9, GRB2, ITGA2B, ITGB3, MPL, PDPK1, PTK2, PTPN1, RAP1A,
RAP1B, RAPGEF3, RAPGEF4, RASGRP1, RASGRP2, SHC1, SOS1, SRC, SYK, THPO, TLN1, VWF

Link: http://www.reactome.org/PathwayBrowser/#/R-HSA-76009
